# BIOCARTA_IRES_PATHWAY

Organism: Mus musculus
Source: MSigDB 2026.2.Mm, BioCarta pathways

Internal Ribosome entry pathway

Members (6):
- Eif3a (eukaryotic translation initiation factor 3, subunit A)
- Eif4a1 (eukaryotic translation initiation factor 4A1)
- Eif4a2 (eukaryotic translation initiation factor 4A2)
- Eif4e (eukaryotic translation initiation factor 4E)
- Eif4g3 (eukaryotic translation initiation factor 4 gamma, 3)
- Ptbp1 (polypyrimidine tract binding protein 1)
